Organism: Homo sapiens
Source: Rat Genome Database disease ontology annotations
Evidence codes: IAGP association of genotype and phenotype

Genes annotated directly (1):
- SHMT2 (serine hydroxymethyltransferase 2): IAGP from ClinVar; IAGP from OMIM; IAGP from ClinVar PMID:25741868

Disease: neurodevelopmental disorder with cardiomyopathy, spasticity, and brain abnormalities
An mitochondrial metabolism disease characterized by global neurodevelopmental delay, severely impaired intellectual development, poor overall growth, spasticity of the lower limbs resulting in gait difficulties, and progressive hypertrophic cardiomyopathy or cardiac developmental anomalies that has material basis in homozygous or compound heterozygous mutation in the SHMT2 gene on chromosome 12q13.3.
Identifier: DOID:0070543
Synonyms: NEDCASB; SHMT2-RELATED CONDITION
Parent terms: is a cardiomyopathy; is a autosomal recessive disease; is a mitochondrial metabolism disease; is a Neurodevelopmental Disorders; is a Muscle Spasticity; is a amino acid metabolic disorder
